Organism: Mus musculus
Source: miEAA, miRTarBase mature

microRNAs (3):
- mmu-miR-144-3p
- mmu-miR-15a-5p
- mmu-miR-126a-3p

microRNA set: Spred1
